Gene set: BL2031 (RFWD2)
Species: Homo sapiens
Database: Harmonizome dataset NURSA Protein Complexes
Set type: protein complex
Association: protein-protein complex associations by identification of protein in complex recovered using IP-MS
Measurement: protein complex by immuno-precipitation followed by mass spectrometry

Genes (386):
AAR2, ABCF2, ABCF3, ACSM5, ACTG1, ACTG2, ADNP, AHNAK, ANLN, ANXA7, API5, ARAF, ARF3, ARFGAP2, ARHGAP1, ARHGEF2, ATG3, ATXN10, ATXN1L, BAG6, BCL3, BLTP3A, CAD, CAMSAP2, CAND1,
CAPNS1, CCAR2, CCNA2, CCT2, CCT3, CCT4, CCT5, CCT6A, CCT7, CCT8, CDC23, CDC42BPB, CDC42EP4, CDK2, CDK3, CDKN1C, CGGBP1, CHD5, CHD8, CHERP, CHTF18, CIC, CKAP5, CLASP1, CLASP2,
CLCF1, CLINT1, CLK1, CNN2, CNOT1, CNOT10, CNOT11, CNOT2, CNOT6L, CNOT9, COBLL1, COP1, COPG1, COPS4, COPZ1, CPAP, CPSF6, CSE1L, CSNK1E, CTNNA1, CTNND1, CUL4A, CUL5, DAB2, DCD,
DCTN1, DDB1, DDIT4, DDX1, DDX17, DDX19A, DDX20, DDX39A, DDX3X, DDX3Y, DDX46, DDX5, DDX6, DEPDC7, DES, DIAPH1, DIAPH3, DMAP1, DNM1L, DNM2, DNM3, DNTTIP1, DSP, DYNC1H1, ECT2,
EEF1A1, EEF1A2, EFTUD2, EHD1, EIF2S1, EIF3F, EIF4A1, EIF4A2, EIF4A3, EIF4G1, EIF4G2, EIF4G3, ETS2, EXOC1, FABP7, FAF1, FASN, FEN1, FHL3, FIP1L1, FKBP15, FLYWCH2, FNBP4, FOXK1, FOXP2,
GAPDH, GAPVD1, GATAD2B, GCN1, GEMIN4, GEMIN5, GEMIN8, GIGYF2, GLRX3, GPAM, GRB10, GTF2I, GTPBP1, HCFC1, HDAC1, HDAC2, HDAC3, HDLBP, HELLS, HJV, HLTF, HMMR, HNRNPF, HNRNPH1, HNRNPK,
HNRNPLL, HNRNPM, HNRNPU, HOOK3, HSP90AA1, HSP90AB1, HSP90B1, HSPA1B, HSPA1L, HSPA2, HSPA5, HSPA6, HSPA8, HSPB1, HSPD1, HUWE1, IGFBP3, INF2, IPO5, IPO8, IPO9, IQGAP1, IRAK4, KDM4A, KIF11,
KIF14, KIF23, KIF2C, KIF4A, KIF4B, KIFC1, KPNA1, KPNA2, KPNB1, LMNA, LOC100128691, LOC344382, LRRC40, LRSAM1, LSM11, MAD1L1, MAGED2, MAP2K1, MAP2K2, MAP2K7, MAP3K5, MAP7, MARS1, MATR3, MDN1,
MED20, MEF2D, MGAT4A, MICAL3, MIDEAS, MLH1, MOB1A, MORC2, MRE11, MSH2, MSH6, MTA2, NACC1, NACC2, NCAPD3, NCAPG, NCBP1, NCOR1, NDE1, NDRG1, NELFB, NELFCD, NFATC2IP, NIBAN2, NOL7,
NOLC1, NPM1, NUCLEOLIN, NUDC, NUMA1, NUP93, ORC4, OXSR1, PAPSS2, PARP1, PATL1, PCBP1, PCBP2, PCBP3, PCMTD1, PDCD4, PDCD6IP, PDXDC1, PFKL, PFKM, PFKP, PHLDB1, PIAS4, PKM, PLIN3,
PLOD1, PLOD2, POLD1, POLDIP3, POLR3E, PPFIBP1, PPP1CB, PPP1R12A, PPP1R12B, PPP1R12C, PPP2R5D, PRC1, PRKAR2A, PRPH, PRR12, PRRC2C, PSMD7, PSME3, PTBP1, PTBP2, PUF60, PUM1, RACGAP1, RAD50, RANGAP1,
RARS1, RAVER1, RBBP5, RBBP7, RBM39, RCN1, RFC2, RFC3, RFC4, RFC5, RFX5, RIF1, RIN1, RNH1, ROCK1, RPA1, RPLP0, RPS6KA4, RRM2, RRM2B, RRN3, RTCB, RTF1, RUVBL1, RUVBL2,
RXRA, RXRB, S100A9, SARS1, SCAF8, SCRIB, SCYL2, SEC14L1, SEC16A, SEPTIN10, SEPTIN2, SEPTIN7, SEPTIN8, SEPTIN9, SHC1, SHOC2, SHROOM2, SMARCA4, SMARCC2, SMC1A, SMC2, SMN1, SNRNP200, SNRNP70, SNRPE,
SNRPN, SNX1, SPIRE1, SRP68, SRRM2, STAT3, STAT6, STIP1, STK25, STRAP, SYMPK, TACC3, TANC1, TARDBP, TBC1D20, TBC1D4, TBK1, TBL1XR1, TCP1, TLN1, TNC, TNPO2, TNPO3, TPR, TRIM28,
TRIP13, TRUB1, TSHZ2, TSLIG2, TSLIG3B, TTK, TUBA1C, TUBA3E, TUBA4A, TUBAL3, TUBB, TUBB2A, TUBB3, TUBB4B, TUBB6, TUBB7P, TUBG2, TUBGCP2, TXN, UBA1, UBA52, UBAP2L, UBE2O, UBE2Z, UBE3C,
USO1, VIM, VPS52, VPS53, WDR1, WRNIP1, XPO1, XRCC5, XRCC6, XRN1, ZC3H14
